# abnormal susceptibility to Coronaviridae infection

Organism: Mus musculus
Source: Mouse Genome Informatics, Mammalian Phenotype annotations of single-gene genotypes

any anomaly in the likelihood that an organism will develop ill effects from infection with one of the enveloped positive-sense single-stranded RNA viruses with a genome of up to 32kb in length or from components of or toxins produced by a virus from this Family

Genes whose perturbation gives this phenotype (1):
- Plat (plasminogen activator, tissue): Plat<tm1Mlg>/Plat<tm1Mlg> PMID:23919993

Further genes annotated to more specific terms (32):
- Ace2 (angiotensin converting enzyme 2)
- C3 (complement component 3)
- C4b (complement C4B)
- Ccr1 (C-C motif chemokine receptor 1)
- Ccr2 (C-C motif chemokine receptor 2)
- Ccr5 (C-C motif chemokine receptor 5)
- Ceacam1 (CEA cell adhesion molecule 1)
- Cfb (complement factor B)
- Dpp4 (dipeptidylpeptidase 4)
- Ebi3 (Epstein-Barr virus induced gene 3)
- Egfr (epidermal growth factor receptor)
- Fgl2 (fibrinogen-like protein 2)
- Gt(ROSA)26Sor (gene trap ROSA 26, Philippe Soriano)
- Ifit1 (interferon-induced protein with tetratricopeptide repeats 1)
- Ifnar1 (interferon (alpha and beta) receptor 1)
- Ifng (interferon gamma)
- Kctd9 (potassium channel tetramerisation domain containing 9)
- Muc4 (mucin 4)
- Myd88 (myeloid differentiation primary response gene 88)
- Pla2g2d (phospholipase A2, group IID)
- Ppp1r14c (protein phosphatase 1, regulatory inhibitor subunit 14C)
- Ptgdr (prostaglandin D receptor)
- Ptx3 (pentraxin related gene)
- Serpine1 (serine (or cysteine) peptidase inhibitor, clade E, member 1)
- Stat1 (signal transducer and activator of transcription 1)
- Ticam1 (TIR domain containing adaptor molecule 1)
- Ticam2 (TIR domain containing adaptor molecule 2)
- Tlr3 (toll-like receptor 3)
- Tmem41b (transmembrane protein 41B)
- Tmprss2 (transmembrane protease, serine 2)
- Trim55 (tripartite motif-containing 55)
- Usp18 (ubiquitin specific peptidase 18)

Identifier: MP:0020948
Synonyms: altered susceptibility to Coronaviridae infection
Parent terms: is a abnormal susceptibility to Riboviria infection
Child terms with annotated genes: increased susceptibility to Coronaviridae infection (22); decreased susceptibility to Coronaviridae infection (14)
